Organism: Homo sapiens
Source: DSigDB
Evidence: PubChem bioassay activity

Targets (8):
- ESR1 (estrogen receptor 1): Potency 44.6684 uM
- NFKB1 (nuclear factor kappa B subunit 1): Potency 44.6684 uM
- NR1H4 (nuclear receptor subfamily 1 group H member 4): Potency 44.6684 uM
- NR3C1 (nuclear receptor subfamily 3 group C member 1): Potency 0.8913 uM
- PPARD (peroxisome proliferator activated receptor delta): Potency 39.8107 uM
- PPARG (peroxisome proliferator activated receptor gamma): Potency 1.9953 uM
- THRB (thyroid hormone receptor beta): Potency 44.6684 uM
- VDR (vitamin D receptor): Potency 44.6684 uM

Compound: OCHRATOXIN A
